Organism: Homo sapiens
Source: miEAA, MNDR precursor

microRNAs (138):
hsa-mir-133a-2, hsa-mir-125b-1, hsa-mir-513a-1, hsa-mir-516a-2, hsa-mir-548a-2, hsa-mir-512-2, hsa-mir-519a-1, hsa-mir-941-4, hsa-mir-128-2, hsa-mir-450a-2, hsa-mir-320d-1, hsa-mir-29b-1, hsa-mir-1184-1, hsa-mir-199a-2, hsa-mir-1233-1, hsa-mir-1302-6, hsa-let-7f-2, hsa-mir-3179-2, hsa-let-7a-1, hsa-mir-133a-1, hsa-mir-526a-1, hsa-mir-1302-3, hsa-mir-1-1, hsa-mir-371a, hsa-mir-518a-1,
hsa-mir-181b-2, hsa-mir-1302-5, hsa-mir-1-2, hsa-mir-29b-2, hsa-mir-521-1, hsa-mir-19b-2, hsa-mir-513a-2, hsa-mir-329-2, hsa-mir-26a-2, hsa-mir-548a-3, hsa-mir-550b-2, hsa-mir-203a, hsa-mir-550a-2, hsa-mir-194-1, hsa-mir-550b-1, hsa-mir-9-1, hsa-mir-486-1, hsa-mir-103a-1, hsa-mir-1302-7, hsa-mir-376a-2, hsa-mir-1285-2, hsa-mir-3130-1, hsa-mir-16-2, hsa-mir-135a-1, hsa-mir-550a-1,
hsa-mir-519a-2, hsa-mir-196a-2, hsa-mir-3179-1, hsa-mir-218-1, hsa-mir-151a, hsa-mir-1233-2, hsa-mir-105-2, hsa-mir-7-2, hsa-mir-516b-1, hsa-mir-103b-2, hsa-mir-128-1, hsa-mir-451a, hsa-mir-92a-2, hsa-mir-196a-1, hsa-mir-101-1, hsa-mir-9-2, hsa-mir-3130-2, hsa-mir-135a-2, hsa-mir-376a-1, hsa-mir-320c-1, hsa-mir-105-1, hsa-mir-16-1, hsa-mir-194-2, hsa-mir-320d-2, hsa-mir-153-2,
hsa-mir-30c-2, hsa-mir-509-2, hsa-mir-138-1, hsa-mir-218-2, hsa-mir-548a-1, hsa-mir-1972-1, hsa-mir-1302-8, hsa-mir-521-2, hsa-mir-378d-1, hsa-mir-516b-2, hsa-mir-512-1, hsa-mir-378d-2, hsa-mir-124-1, hsa-mir-7-1, hsa-mir-514a-3, hsa-mir-515-2, hsa-mir-516a-1, hsa-mir-103a-2, hsa-mir-1302-4, hsa-mir-125b-2, hsa-mir-509-3, hsa-mir-320b-1, hsa-mir-941-1, hsa-mir-515-1, hsa-mir-181b-1,
hsa-mir-9-3, hsa-mir-138-2, hsa-mir-153-1, hsa-mir-26a-1, hsa-mir-1302-1, hsa-mir-124-3, hsa-mir-320b-2, hsa-mir-514a-2, hsa-mir-24-2, hsa-mir-24-1, hsa-mir-124-2, hsa-mir-941-3, hsa-mir-7-3, hsa-mir-3179-3, hsa-mir-320c-2, hsa-mir-548d-1, hsa-mir-101-2, hsa-mir-663a, hsa-mir-518a-2, hsa-mir-199a-1, hsa-mir-329-1, hsa-let-7a-2, hsa-mir-103b-1, hsa-mir-548d-2, hsa-let-7f-1,
hsa-mir-181a-1, hsa-mir-450a-1, hsa-mir-514a-1, hsa-mir-1302-2, hsa-mir-509-1, hsa-let-7a-3, hsa-mir-550a-3, hsa-mir-526a-2, hsa-mir-664a, hsa-mir-1285-1, hsa-mir-181a-2, hsa-mir-92a-1, hsa-mir-30c-1

microRNA set: Lymphoma Large B-Cell Diffuse
